Organism: Homo sapiens
Source: ChEA3, ENCODE ChIP-seq library
Content: genes bound by the factor in one ENCODE ChIP-seq experiment

Putative targets (2489):
RTL8A, UBA6-DT, POLG, TCTN3, SWI5, SDHAF1, IGF1, ARAP3, KDM5A, ATP6V1H, IARS1, PPOX, PDCD11, ZNF285, AP3B2, TTC32, TTC4, CEP162, SLC38A9, ZNF767P, LAMP1, AATF, MEIS1, NOAZFP, RNF11,
TRIB1, RXRA, H2BC13, OMA1, ZNF808, TOP1, PSMG1, NBAS, GOLPH3, TBC1D22A, TEFM, MED4, CCDC180, RPS19, LARP7, ATAD3A, ACTR3, MYO9A, MIR17HG, IFT25, TSPAN16, ANAPC7, NAB2, RWDD1, NDUFV1,
RNF149, BATF2, EIF5B, ASH2L, TSFM, BDP1, UBE2F, PTPA, LEO1, UBE2L6, ZNHIT2, ATIC, ALG13, TATDN3, NUFIP1, CLK4, H2AC6, RTTN, TMEM120A, KANSL2, TMEM140, MTERF1, YOD1, ZFP69B, GATC,
KDM3A, KCTD20, LPO, TPH1, RBM39, NAIF1, SLC33A1, LCE6A, RNF125, CLGN, IPO4, DCP1B, DNAJC11, SPRY4, REV3L, LDHA, NIT1, H2AC25, MAP3K1, MVK, CDC26, SLC25A51, LMTK3, HCFC1R1, CYP27B1,
MDC1, S100G, HSPE1, TERC, LONP1, GOLPH3L, SMG8, RAD9B, LCMT1, HMMR, CKAP2L, GTSF1, NME1, RPL21P28, TSPAN31, LIPG, TRIM37, POLE3, SYVN1, ABCA11P, CLDN12, NOL7, AGA, SLC34A2, SLC25A12,
ZNF585B, DNMT1, TXNDC2, DHRS1, SEM1, GLG1, HOXB9, FEM1B, SLC25A37, SNRPG, RARB, UBE2H, TMEM14B, EMC3, SDAD1, RDH11, TBCCD1, NDUFB2, LRRC57, UBR4, SPATA7, SGIP1, FAM13B, TDRG1, NSFL1C,
RBMX, COG8, NCAPH2, CIZ1, POC5, FAR1, FCRLA, RHAG, MAD1L1, MAPK14, UBASH3A, SMARCD1, MIR138-2, CASP9, TIMM44, SRFBP1, ZNF655, ADGRG7, HDAC3, SDF4, FNTA, MARCHF5, KPNA4, IMPDH2, SNRPF,
PIGW, CLTB, MIR4442, MAGT1, PMS2, MRPL19, MAP4, SLC9C2, DUSP10, APLF, DAB1, HNRNPF, DCDC1, ZNF586, PHKG2, SKA2, AGBL3, AASDHPPT, MIR3129, HMGXB3, CIRBP, RNF41, FAM234A, ANKRD2, C2CD5,
H4C8, ZEB1, YJU2, HIRIP3, ALG3, MRPL18, CLNS1A, ODAD4, FHIT, SNORD6, MIR639, KDM4D, SKA3, MINDY1, MST1, RPN1, TRMT6, NCOA7, GALE, RPP38, NCAPD2, BCRP2, SIRT4, DSCR4, USPL1,
CETN2, ZBTB43, HS1BP3, ANKRD1, MIR626, TSNAX, CCDC121, RFESD, WIPI1, CXCL8, BBX, NDUFA13, NPM3, HAX1, FAM120B, EIF4A3, EVI2B, TRIT1, NSUN6, NSMCE2, DMTF1, KIF18B, DOP1A, NUDT6, RABL2A,
KPTN, AGK, WDFY3-AS2, EFTUD2, MBIP, TOX4, WDR59, LENG1, DGUOK, GUK1, ZRANB2-AS1, DIRAS3, MCM3, SUN3, MED29, CALHM5, LIG4, CDC42, SEC62, SNAR-A3, SNX17, MIR1538, LTN1, GNAI3, CBLL1,
MLH1, TMX4, MIR4684, WASF1, SH3GLB1, SF3A2, HYAL3, ZNF169, HDAC8, INKA2, PCNT, ZNF44, RPS16, CCDC66, OBI1, ZNF681, THSD1P1, GPATCH3, PDRG1, USP35, NDUFB6, RNF168, GBP3, SLTM, SMC1A,
COX8A, C2CD2L, RPL30, BLM, CHCHD5, CXCL2, UBL7, DMAC2, GLRA1, PRKCSH, MORN1, MRPL46, RPL22L1, PRIM1, GHITM, H3C15, RRS1, PMPCA, SETMAR, NSMCE1, SKIC8, ASL, GSTP1, IRF2, RAB3A,
FCAMR, MRPL38, TBL3, TBX1, COMMD9, NUTF2, CES1, SGPP1, DYNC2LI1, TMF1, GEMIN7, UBE2A, ZEB1-AS1, MAP4K5, SAP30BP, HEPH, RNASEL, NPAT, TIMM10, HERPUD1, CD164, REXO2, DYNLT3, GALNT11, RIF1,
DCTN3, GON4L, DIMT1, MRPS21, GULP1, PRDX5, ABT1, SACM1L, ZNF263, SLC30A9, PPP2R3C, NDUFA11, METTL27, CCT2, SNX5, RPL21, CHAC2, ADNP2, LTV1, RNASET2, MPV17, ARHGAP33, CLPB, RAB14, MIR3184,
NDUFAF1, SKA1, BMF, MRPL30, CEP20, PDS5A, PRKAR2A, DBR1, LIG3, ORC5, CDS2, MLF1, ARHGAP19-SLIT1, CIAO3, ATP6V1G2, VAT1, ATG16L1, VTRNA1-1, RAB33B, MIR423, SRGN, AKIRIN1, USP20, MIEF1, SERINC3,
SNAR-G2, S100A11, RABEPK, SUGP1, WDPCP, ZC3H12C, GORAB, ZKSCAN5, DLEU2, MAFF, PUM1, TMEM183A, ST7-AS1, AHI1, TMUB2, TRIAP1, PSMC3IP, GPR19, QTRT2, ARIH1, ZNF561, KLHL20, RAB3GAP2, PPP1R15B, WDR18,
SLC25A33, CA8, SGO2, PSMD3, KATNA1, PARN, ANAPC4, MAEA, NADK2, DDX54, CENPL, SF3B5, SNAR-A8, HSF2BP, UBXN2B, MOSPD2, NUDT9, SERPINB8, CDCA2, LATS1, PSMC3, RNU11, TAF9, PSMB4, DDX20,
PTPRN, INTS7, BPGM, FBXO3, PIGF, PIGC, DDA1, COQ10B, SLC9A8, CDC42SE2, TPH2, DDX5, TAMM41, GADD45A, EIF3D, PIAS3, TMEM9, MIR4706, RPL26, GINS4, PIGK, MRPS17, B3GAT3, CWF19L2, H4C3,
CRNDE, ZNF324B, ZNF718, TMEM41B, TSLIG3A, BFAR, NAMPT, YIPF2, GPATCH11, TOR1A, PUS10, ALPK1, SNORD25, CAV1, MRPS7, SLC25A44, EXOSC4, CCRL2, WRAP53, ALDOA, SRSF10, USP22, NUP98, RBM41, OOEP,
TFPI, HSD17B11, ZNF195, LMTK2, HEATR1, MIR148B, PAFAH2, BCO2, UQCRFS1, TCN1, UFSP2, DYNC1LI1, DEPDC4, SH2D1A, MBD4, HSDL2, ZC2HC1A, ARHGAP15, ZNF587, ZNF620, FAM149B1, FLYWCH2, KHNYN, CLCC1, LINC00240,
TMEM127, OTUD5, MRPL55, CMTR1, PCSK4, MTHFD2L, RNFT2, DNAJC9, MXD3, DNAJA3, HIPK1, SNORA17A, GPX8, SCLT1, METTL14, GYPA, TIMM17A, PTRH1, CCDC159, MLLT11, FARSA, TRIM23, DAAM1, SNRNP40, RCE1,
MCCC1, STAG1, JADE2, RPL24, FYCO1, TM2D2, RBM26-AS1, SLC25A21, FANCB, PSTPIP2, CIRSR, SCAND2P, CHMP2A, SNX21, MRPL2, ZNF394, DCTN2, PPID, AHI1-DT, STAG3L4, RIT1, SMARCAL1, CFLAR, NDUFB11, HACE1,
TIMM17B, LMBR1L, FARS2, INTS11, MRPS30, CTR9, ENOX2, HILPDA, CNKSR3, GREB1, SUPT7L, SNHG20, STAT2, MFN1, U2AF2, ZC3H4, PYCR2, AP2M1, ARMC10, DCUN1D3, PSMD8, OSGEPL1, ZNF805, TBC1D17, PGC,
BUD31, RNF185, CCDC47, TSC22D4, SERPINC1, DGAT2, INTU, EXD2, CCDC28A, ZNF706, DUS3L, HNRNPR, DCLRE1B, FBXL13, TFB2M, BRCA1, MALAT1, FDPS, TMEM68, MAPDA, CSDE1, EIF2AK3, BIRC2, EARS2, FHIP1B,
MIR592, DHRS12, TXNDC9, STX18-AS1, CDHR4, ECM1, TP53I3, CACYBP, VPS4B, POP7, IFNGR1, MYL6B, BRAF, ANKRD31, PIERCE2, SPI1, SNAR-A14, FBXO22, PMM1, FUT1, SF3A3, CTDSPL2, RABGGTB, FAR2, ORC3,
USP32, ZNF136, MXD1, SNAR-A6, TNPO1, RHEB, PLK3, BAK1, MCL1, IPO11, COMMD2, CEP57, DNAJC2, PLK4, LDLR, UBB, NR1H2, RBM23, PRCP, VWDE, CWF19L1, TTC14, SNHG7, RIPK2, ARHGAP19,
AFG2A, FAN1, RC3H2, YKT6, RPLP0, CAST, CRIPT, BIN3, TPRA1, ARPC4-TTLL3, CDCA8, BUB1, MTG2, H2BC26, AKT1S1, SETD3, HARS2, PTX3, UBE2T, LRG1, ZNF700, CYP51A1, PARD6B, ZNF423, GTF2H2B,
CDC20B, LANCL1, CARD6, FAM234B, VPS29, TM9SF1, ZNF215, DCAF12, TMEM128, CHMP2B, OSMR, NGLY1, TMEM126A, TRMT11, BORCS5, AKR1C1, CMC1, KRTCAP2, TFR2, COG7, LMNB1, EXOSC8, MFAP1, P4HA1, FAM76A,
XRCC2, MIR4435-1, OR2S2, SLC4A1AP, ZNF451, TMEM147, MORN5, FCF1, GCDH, ALOXE3, TK2, PEX10, WDR6, IFT122, SLC25A40, COA4, MMUT, RARA, CEP19, SGTA, ZCCHC10, IPO13, WRNIP1, PNKP, CYCS,
LUZP1, KLC4, TNFRSF1A, USP3, RPL13AP5, ABCA17P, AMZ2, DPH2, LAMP2, ZNF235, SMARCAD1, SNAR-A11, BCL6, POLR2J4, ZNF100, NUCB1, MRPS31, MEST, TSG101, AMN1, PRMT5, SPNS3, PSMD12, ZNF175, ARFGAP1,
KLHL12, AMACR, RPS3A, SCRN3, ZFYVE1, SLF1, TAC1, PRKRIP1, TRPM7, CDC42SE1, NRBP1, VPS37C, XRN1, NAPEPLD, ISG20, PITRM1, PPIL1, QPCTL, EIF4E2, MCM8, ACAP3, TMEM203, NABP1, TCTA, SLC23A1,
DARS2, MRPL16, LINC00471, CWC27, PRG2, PHOSPHO2, U2AF1L4, AGPAT1, CHCHD4, CREB3, FCGR2A, THAP3, DUSP11, BICDL3P, ANXA1, TRIM56, TAB3, NRARP, IST1, LAS1L, HIBADH, HSPE1-MOB4, EXOC6B, PREPL, WSCD2,
ARAP1, DXO, COX7B, API5, MPZL3, PFN1, MRPL58, TXLNG, TSC2, RBM4, IFT52, ACOT7, SHPK, SBDSP1, SCD, SEC22B, TMEM87B, SNORD91A, MIR142, PPM1B, SLC30A6, GPAM, RPL37, TFG, ATG7,
MIR4482, TRMT10A, STAG3L1, STAG3L3, CXCL17, EIF5A2, MDM4, ABHD2, ZNF17, IL18RAP, CAPZA1, AGER, ZNF595, IFIT1, TXNDC16, NOP53, SHC1, CPEB3, RPL37A, RPL23A, LRRC56, ZNRF2, ZNF284, COX7A2, SUMO1P1,
ALKBH3, BRCA2, GOLGA6L5P, ZNF283, TGOLN2, YIF1B, KDM6A, THAP5, NFAT5, BOD1L1, YTHDC2, APLNR, EBPL, FASTKD3, GBP1P1, CLCN3, CCNQ, CCDC71, DYNC2I2, CYB5R4, RPP14, POP4, OXR1, CYB5D2, MINPP1,
SAMM50, TRPS1, SELENOP, ECPAS, TDP2, SNORA71E, RSPH14, NUMB, PSMA6, LYPLA1, OTUD7B, TECR, GADD45B, LMAN2, GOT1, NMNAT1, VTRNA1-2, HAT1, RAD51B, SNAPC5, B4GALNT1, ARL1, CENPO, RPS2, HMGCL,
ALG2, HLF, UNC45A, CAB39, SCAF11, MR1, OGA, TNFRSF10A, ERI1, ZNF510, ARSK, TIMP1, MIR93, PIBF1, ZNF566, SNAR-A5, ATXN1L, ERCC5, ARF4, LCLAT1, CCR4, H2BC18, IPPK, PPIB, TRMT1,
OGG1, HES4, CRLS1, GTPBP10, H2BC9, PRMT9, E2F3, PABIR3, RPL3, E2F2, MRPL17, ISL2, ABCF2, YPEL5, PEX16, IL1B, MIR1181, VPS36, ARL8B, PGM2L1, MASTL, ELP3, EIF4G2, NR4A3, OIP5,
ALKBH6, ACYP2, DDX55, MTO1, RPL9, NTHL1, TBC1D7, ZNF414, HSD17B7P2, NFKBIL1, PLEKHH3, HTR3A, U2AF1, VAMP4, AARS2, ARID4A, TCEAL8, HAS2-AS1, DYNLT2, PHGDH, TLR6, TXNL4B, PEX3, INO80B, AGO3,
DDX19A, UTP3, MMP19, MMAB, TFCP2, YIF1A, MRPS33, SCNM1, TPD52L2, SUGP2, TET1, ATP6V1D, SBDS, RPL35A, ZNF573, NARS1, POLR3B, GALNT10, MAP1LC3B2, STAM, MIR3649, ZNF266, PDGFRA, SLC6A9, OAZ1,
PRTN3, HDLBP, ARHGAP22, SNAR-A10, FBXO46, DNASE2, NUP214, CPNE4, DCAF11, GRPEL2, MIR3189, P4HB, ZNF274, AFMID, ACOT13, LPXN, HMG20A, MCTS1, FADS1, NISCH, EIF3M, RGS2, HOXC13, PPP3CC, LEP,
CHURC1, RNF166, TDRD3, ESYT1, JMY, PIGG, S100P, GRIPAP1, MIR3193, KRT19, ARG2, CHCHD3, CENPH, GPR85, STRAP, DIS3, ORC1, MIR4757, ST6GALNAC1, NEAT1, PTP4A1, ZNF799, GSTA4, HAUS5, MAPKAP1,
ZSWIM3, NF1, TOPORS, IPO9, LONRF1, ZNF384, P4HTM, NCEH1, ECI1, FBXO38, SERPINB1, KIF15, ATOX1, ZNF121, KTI12, LMBRD2, PXK, DDIT4, TRUB1, YBEY, UIMC1, ANKRD34A, DEFB1, NDUFB9, HPD,
INCENP, H4C15, CLTA, C1RL, CD46, ZNF671, HEBP2, SS18, MNAT1, NFATC2IP, SAFB2, APBA3, COX6B1, HOXD11, POLR1G, LRRC40, RAD1, XRCC4, ETFDH, MCRIP1, MIR1207, MRPL49, ZC3H6, HEPHL1, IFT81,
WHAMM, CGB2, TECPR2, FEM1C, ZNF138, IRAK4, BTF3, NME1-NME2, CDKN2D, PRDM1, MUL1, UBOX5, WFDC3, RLIM, ZNF425, ZC3H12B, SRSF3, DPM1, MRPS16, SUMO1, H2AC19, GYPB, ALKBH5, LINS1, CTDP1,
CDK4, ACOX1, TREM2, CCT5, LMBRD1, ZNF271P, SLC8B1, TBC1D13, SNORD12C, TTC22, CCDC163, SUMO2, PIM2, MIR3178, CENPK, SP2, ETF1, SESN2, AKAP8L, GRB2, ZNF14, MCM10, HDAC11, EMC9, H2BC8,
RND1, CCDC82, BCAT1, FOSL1, NSMF, MON1A, LIPT1, WDR76, RFX4, TRIP4, SRD5A3, PSMA5, DLD, ACADVL, MMACHC, GOLGA2, TTC27, RPL19, GNB1L, USP8, NOL10, HOPX, GABPB1-IT1, BBS12, TRMT2A,
SCAF1, ZNF611, NAT14, PCDHB5, PRPF38B, FMO4, DUSP19, MRPS15, COX7A2L, MIR4738, MOCS3, CCDC169, ZNF581, ZNF816-ZNF321P, CHMP3, KIF18A, PCF11, AK4, TARS1, CNST, BMS1P4, YIPF5, COX15, ZFYVE27, NUSAP1,
CFAP36, AKR1C6P, NECAP1, SPATS2, RPS5, ZNF711, RFC1, ZNF429, ATP6V0A1, CSKMT, CIAO2A, METTL2A, HSPA9, ECD, FRYL, ZNF438, MIR1307, SKIL, VNN3P, H4C9, SEMA3C, DDX10, HNRNPUL1, TRMT112, MIR548Z,
PER2, HBS1L, RANBP10, PARD6A, WDR64, SETD4, NXF1, ACP1, U2SURP, MAP1LC3B, ARL3, SCFD2, SRSF4, RAB7A, SDHB, COPZ1, WBP2, NDUFS4, CSRNP2, ZNF778, H3C14, ZNF3, MED28, NFIA, EPM2AIP1,
TTC5, NSL1, LRIF1, SOCS2, ACTL6A, ABCE1, MON1B, ANLN, RBBP6, CCNB1IP1, GPATCH4, AZI2, IER2, CARS1, ZNF816, MIR663A, IL20RB, KCTD5, THAP7, TXNDC12, RNF114, PRDM10-DT, CAP1, COQ4, RLF,
DHX34, DTL, ARMC8, CINP, GOLGA4, NSUN5, CEBPZ, PI4K2A, PJA1, RBP5, MAP1B, SREK1, WDHD1, MUC16, ZNF488, PGBD4, GOLT1A, CDK11A, MYNN, TCTN2, PFDN2, MESD, SHF, ZNF280A, TNFRSF10B,
NOL11, OAT, CAPS2, ANKRD9, ACTB, CDK11B, PA2G4, UXT, SMYD3, MED9, CTSZ, BCL2A1, CIMAP1C, HIVEP2, NAA80, NFE2L2, DBI, ZNF559-ZNF177, MED8, DDX11L2, HOXB4, CASS4, FAF1, COTL1, CNTROB,
YME1L1, FYRD1, KXD1, RARS2, NDUFS7, TMX1, HERPUD2, TCL1B, GTF2H1, EXOSC1, AARS1, MYBPHL, GUSBP11, MSH2, STAMBP, RPRD1A, PCBP1-AS1, N4BP2L2, TBC1D22B, SNHG15, POLR1H, GATA2, ESCO1, ZNF784, ZNF574,
FBXO42, APPBP2, TSN, CLSTN3, ATP5MC1, PNKD, BST2, SACK1A, FOXA2, TBC1D25, HARS1, G6PC3, CHAC1, ACADSB, ABLIM2, STAR, TSTD2, SPOP, SUFU, LRRC46, ZKSCAN1, UNC79, TRIM33, SLC16A9, CLSPN,
DBP, CTBP2, FFAR4, WDFY1, TOMM5, CREG1, COPB2, ZNF213, HCG11, SLC39A10, DCUN1D5, RB1CC1, ALDH2, EGOT, BACE1-AS, PAPOLA, SEC23A, DYNC2H1, ZNF276, CCDC169-SOHLH2, SCYL3, PNRC2, ERBB3, TAF10, CDIPT,
SWT1, APOLD1, TMEM209, MIR1539, ACP2, TBL2, PRMT3, BEX2, TMEM101, ZMPSTE24, IFNAR1, NSMCE4A, DNM2, GGCT, ANO8, DDX27, APOOL, VTRNA2-1, GALM, EIF2AK1, SEC13, ASNS, CHD2, CSNK1G3, ZNF367,
GABPB2, PRDX4, TCEA1, COL6A5, ACBD6, GALNT4, SLC39A11, RPRD2, GLIPR1, ZNF428, SSBP1, GAR1, SLC30A5, CHSY1, AKTIP, WDR27, IFT80, LZTFL1, SSX1, SNAR-A7, SYNJ1, MAEL, KEAP1, HPYR1, HM13,
RBM22, ATP2C1, POR, TOMM20, MINDY4, TPT1, RPN2, WDR4, GDPD1, SYDE2, MRM3, CIPC, GBP2, WT1-AS, GPAT3, SP8, CDC25C, CWC25, FYN, HNRNPU, CCNDBP1, TMEM198, SPTA1, FAU, KNL1,
LINC00200, ITM2A, ZNF239, HAUS2, RBM45, CLINT1, EPC1, AMZ2P1, TUBGCP6, RPL23AP7, GLYR1, CRISP3, PRAME, NCSTN, INTS4, SEC14L1, ANKRD13C-DT, DDIT3, TMEM43, UBLCP1, ASNSD1, PPM1D, USP16, DENND6A, RNU4ATAC,
ITFG2, TDP1, TSEN15, NSDHL, ZNF669, DLX1, TOMM7, KRR1, COPS2, PSEN1, CCNG2, DKC1, TMEM14C, MOSPD3, ECE2, MTMR4, EIF2S2, VPS13B, CTU2, PEX12, CAB39L, BZW2, CDKAL1, TLE3, CTSC,
ZNF277, RILPL2, NDRG1, NEIL3, SPHK2, THUMPD1, FABP5P3, LTBR, VMP1, MED20, TMEM175, SACK1D, ZBTB49, COX18, SENP2, CIAO1, OPA1, TAL1, COQ5, HEBP1, ZNF616, SFXN5, HSPA5, S100A13, POFUT2,
KPNB1, PEF1, SENP7, ATP5PD, UBE2F-SCLY, TBC1D15, PSMA3-AS1, TTLL4, NPM1, NLRX1, ATP5MK, EIF1B, TMEM102, TMEM167B, MINDY2, FGD4, CHST11, UQCR10, ELOVL5, TFE3, SCAMP4, XRCC5, PHC3, SYT11, MCM2,
POLR2K, CLEC16A, NADSYN1, CRAT, ZNF230, HUS1, SUMF2, CFAP57, TIGD7, TAF1D, EMG1, SS18L2, FGF14-IT1, ODF2, POC1A, DPP3, RPSA2, RPL31, SNAI2, BAD, NUP58, HINT3, TRPM6, SIL1, RWDD3,
GIN1, EVI5, PKNOX1, ADAM28, RABIF, REEP4, SRRM1, OSBPL8, NOCT, CTNS, PDCD2, CUL2, PSAP, ECH1, PRECSIT, SLC10A1, VKORC1, EXOSC9, CYP4V2, SAAL1, LSS, ABHD13, CCDC90B, SIKE1, GMCL1,
PMEL, RABEP2, CRCP, CASC3, DYRK3, CCT4, RRP1, PMPCB, HLTF, PLAUR, PSMB5, RSU1, EID1, FAM135A, AFG2B, PLPBP, ZNF738, MIR3191, LIAS, SYNPO2, UBTF, STAT6, C4BPA, NDUFA8, CR1L,
ATP5MC3, TMEM222, RPS27, ARID5B, SPATA41, MRPL54, NDOR1, RGS18, SH3GL3, MIR22, CD68, TM9SF2, AP1AR, DTWD1, RBL1, FAM131A, MRPL15, NAA38, MAGEA12, ARIH2, ANKMY2, TBL1X, CDC20, DNAJB12, CDC50A,
NFKBIB, STK38, TCTN1, CTNNB1, CITED2, ST7L, ATP1A1, SULT2A1, RSL24D1, PER1, TRAIP, PDP2, H2BC4, XYLB, MAP3K7, THADA, APH1A, CCND2, RBM18, ZC3HAV1, TMEM59, ESPNP, MTHFSD, GUSB, BYSL,
NRDC, OGFOD2, IZUMO1, DUSP23, FSCN1, UBN2, PNPLA2, H3C4, KIF20B, COQ2, LSM12, DOHH, SMAD6, RPS4X, TOR1AIP1, SLC25A16, HTT, CEBPG, ZNF416, ATF4, TRIB3, KLHDC1, ULBP1, UGP2, AREL1,
SOX30, TMC7, MRPL50, VPS45, NIF3L1, NFX1, RBM7, EID2, UBE2B, PIP5K1B, VTRNA1-3, ATG2B, SNAI1, ZC3H15, PARP1, PSMB1, IRF2BPL, KIFBP, MDH1, SSX5, PCGF1, CDCP2, FASTKD5, RAMAC, SLC35D1,
ZNF189, FAM177A1, H3C12, RAB20, ETV3, ATP2B4, ZNF396, GTF2IRD2B, RPL10A, ZNF571, BACH2, ST3GAL1, SEC16A, ZNF641, REXO4, ITGA5, CD2BP2, DUSP1, AQP8, SF3B4, SSX6P, EXOC8, PRELID2, TM4SF19, STX5,
NELFA, CAMKMT, TRIM15, LARS2, TMEM167A, URGCP, TOM1L2, STRIP1, FBXO34, BET1, TPK1, SMAD4, TMEM205, ARMC1, SYCP2L, CSTA, ALG8, NBR1, SLC45A4, DDX52, DBNL, RANGRF, CDADC1, ICA1, PDAP1,
ALDH4A1, TMEM33, TTC1, FKBPL, CRELD1, TNFAIP6, BDH2, KANSL3, HNRNPK, OS9, RNF182, CSNK1D, PIP4P1, GCC1, DRAM1, DHCR7, JRKL, MIB2, ZNF254, LSM10, SNAPC2, EXO1, ENY2, KBTBD7, RRN3,
PITHD1, RPL35, SNAR-A9, SEPTIN7P2, PRPS1, NFU1, WDR81, UBE2L3, RPL32, NSRP1, CPSF6, SPIB, CC2D1B, DENND4A, TMEM63A, ADAT3, CHD9, ARPC4, ADRM1, CCNL1, ADSS2, TYW3, INTS12, PSMB3, ENPP3,
ACCS, RAP2B, DPH3, H1-2, CRTC2, NR2C2AP, PABPC4, ELP4, RAD23B, ZNF75A, TAF5, AFF4, ZNF678, ETV1, SOCS4, SMCR8, MRPS11, CENPE, ZNF577, JUNB, IRF2BP1, ARL15, H2AC8, RPS19BP1, CSPP1,
MIR4736, ALG10, CCP110, TMBIM1, PRKAB1, MGST3, TRAPPC6A, NSMCE3, AZIN1, PEBP1, H4C5, AIFM1, SMG7-AS1, IKZF1, UBE2S, GRPEL1, USP36, ARHGAP24, UBE4A, CLDN24, PCDHGA2, CDC27, RRM1, EEF1AKMT1, ALG10B,
RBM10, SEPTIN7, SPATA4, THAP1, PHKB, HBBP1, ACTN1, MARCHF3, LOH12CR2, NHP2, CCDC57, SLC35B4, TRMT10C, EXOSC10, PFAS, CPSF1, OXSM, RBM12B, ZNF444, MIR1908, SLC35A5, GORASP2, TMCC2, SERPINF1, KYAT1,
PPIF, LINC00254, MIS18A, TMEM183BP, SH2D2A, ENTPD4, TMEM208, PSMC5, HAL, ARMC6, RPS6KB2, TIMM13, TTLL5, SNRPA1, ZNF543, OGDH, FIGNL1, ZNF785, SRSF11, TSNAX-DISC1, HNRNPC, PUS7L, FBXO31, ZNF155, LRCH4,
CHCHD1, AURKB, CLPP, UQCRC2, ID1, SAYSD1, OSGIN2, GPR84, DNAJC16, CTCF, DRC3, CHAF1A, MOGS, TRIM4, GPALPP1, APBB3, FGG, KNG1, DDX21, RGL1, RPSA, KRABD5, TMEM62, CCDC126, SLCO1A2,
TRIP6, ADAT1, IFT70B, TERF1, APTX, NPHP1, NCKAP1L, ZNF324, TNFAIP1, ZNF774, TRMT10B, LINC00467, AURKA, MYO19, KRT17, PGAP2, IDS, DBF4B, SLC30A7, CATSPERD, GPR180, ADGRE1, H2BC7, CREB3L4, FANCL,
CISD1, BPNT1, POLI, YARS1, CHD8, IKZF4, GDAP2, CLOCK, GFM1, EHD2, TNFSF13B, LARS1, SNORA50C, GLOD4, ABHD10, SPOCK2, CDC7, DDX49, RSRC2, PLXNB1, ARNT, NCOR1, MIR4741, HSD17B7, RPL34,
NOLC1, CCDC8, KIAA0825, MARS1, ANGEL2, PCBP2, CABLES2, STEAP4, ZNF548, RNF39, DEF6, BRIX1, ADCY10, SLF2, PSEN2, JPX, RTN4, HDAC4, ERBIN, DNAJB11, PLRG1, SNORD104, FKBP15, HNRNPH3, HBB,
PMAIP1, MYL6, ZNF331, MED30, NABP2, GBA1, FLYWCH1, NAPG, RPTOR, INTS3, RNF145, TMEM139, SNORD16, PRDM10, TMEM184C, RSRC1, PHACTR4, PCK1, NBR2, FAM167A, RPS26, CCPG1, LYRM1, IKZF5, MAGOH,
MTFR2, CNPY2, ZNF181, CHMP4C, INO80C, PMS2P5, TYW1, DDX18, CDK2, ERLIN2, NR1D1, TRIM5, HNRNPAB, WDR41, NOM1, BEX4, DNASE1L3, LINC00921, MIR3190, MIR181A2HG, PABPC1, ZNF740, MATCAP1, EFNB1, CSAG1,
CD274, MIR3692, DCTPP1, GTF3C1, MRPL3, GCLM, ZNF143, H4C2, MAK16, FRMD8, ETFRF1, ZNF766, UBR1, JUN, OSCAR, TUBB2A, CTNND1, TRUB2, DNAI7, IRGC, PPIG, KIAA0232, MKRN2, LRRCC1, IQCB1,
CEP152, CDK5, PRC1, KLC1, GARS1, ABHD11, FAM32A, NCBP2, SLC9B1, ZMAT1, H2AZ1, SEC11A, HDAC5, UBE2J1, HLA-E, EPB41, WASHC3, MS4A3, MKRN1, FOXL2, PLEK, COPB1, PTPN11, NAA30, EBP,
H4C14, TFAP4, MEFV, NOP10, EEF1A1, ZBTB44, MRPL1, DDRGK1, ZDHHC4, DHX37, MTRNR2L8, SKP2, S100Z, COLGALT2, INO80B-WBP1, MIR4754, SEPHS2, BLOC1S3, TMEM154, CAMP, TMEM255A, CDK2AP2, PRPF38A, FTL, CENPQ,
LYSMD1, TMEM216, CUEDC2, ZNF222, TAX1BP3, PRPF4, TMCO6, WDR33, RPF1, COASY, CMAHP, E4F1, MED18, DNAJC24, CSTF1, CDKL3, NIPA2, CYB5B, ATF2, TP53RK, FBXO48, RPL36A-HNRNPH2, EFNA4, RNF32, PMM2,
MIR4707, DGCR6, CHIC2, KIF4A, MRPS2, RPL36A, UNKL, ENO1-AS1, HAUS4, SNHG8, RBBP8, HPCAL4, PLEKHF2, CALCRL, CHTOP, ADAM17, KANK4, IFITM2, SAR1B, MDP1, RPL6, PRPF19, FNBP4, VPS37B, TM4SF19-DYNLT2B,
CHURC1-FNTB, PCLAF, LIN37, H4C1, PDZD9, RFX2, DRC8, GATA1, FAM185A, NUDT21, CFL1P1, ACD, PTRH2, MTIF3, ADAM9, PSMD4, HINT1, IL6R, ACAD10, IL3RA, PSMD5, CNN1, LPIN1, UBXN4, PEX13,
RPL13A, APOBR, CCNK, ITSN2, AHCYL2, ADGRD1, GDF15, SLC37A4, PYROXD1, OXNAD1, MGST1, GYPC, AP2B1, GYPE, CENPU, ZSCAN32, SNAR-A4, MIR3928, IDI1, PLPP6, TMEM170A, WASH7P, RECQL5, CWC15, NPC1,
CCAR2, ABCG1, RALB, ZNF576, S100A14, HLA-DRB5, IFI16, TLN1, CNIH4, TATDN1, ECSIT, PDE4A, ZFPL1, ATP5ME, DDX1, GM2A, ALKBH8, PPA2, BTK, ANP32B, IFT20, RPS24, LGR4, PAK1, ZNF638,
HNRNPH1, SPATA13, ZNF593, ZBTB11, KPNA6, KIAA1143, SLC39A13, CFDP1, DCK, SNORD125, H2AC15, RSL1D1, DNAAF5, RNF138, ADAMTS6, ZNF221, TP53BP1, GTF3C3, WASHC5, NUDT3, LYAR, MFSD8, COMTD1, TRIM38, NAF1,
RBPJ, HOXB13, GNB4, GUSBP2, INTS9, RPL23, BRF2, RPL41, HK1, ATP5PO, GPR108, PRR13, PACRGL, PHTF2, OGT, INPP5B, RMI1, NCOA5, PCDHA5, MED1, MIR3648-1, RBM3, ANAPC13, SMARCA5, HAUS3,
DR1, ERCC2, CXXC1P1, METTL15, FNTB, EAF2, H2AC18, CCDC14, RCC1L, DHPS, CCDC191, PYCR1, OCEL1, HEATR5B, MIRLET7BHG, PXT1, H2BC17, CECR2, PAXBP1-AS1, ALG12, CPAP, EIF3I, TGS1, UBE2D4, BUD23,
DPM3, H2AC7, AASDH, ZNF714, URB2, SNHG11, ING4, CDC37, GFI1B, NARS2, H2AC13, NUP35, GALK2, CCDC15, RSBN1L, G3BP1, PRKRA, FAM53C, DTWD2, STAT1, IRS2, PNPT1, USP30, CDCA5, UTP14A,
TREM1, C1D, BEST1, KMT5A, NIPSNAP3B, SSX7, SNORA84, TMUB1, SRSF6, CCT3, STEAP3, SHTN1, RPA2, TRAP1, TLR9, MIR933, IL6, TTC28-AS1, S100PBP, DNTTIP1, HMGB2, SFPQ, CAPN1, HLCS, DNAJB9,
PRKAG1, ZNF337, MIR3651, SLC7A11, ZMAT2, ALDH5A1, SAC3D1, BCAS2, TEKT1, H2BC20P, LDHB, STXBP2, MARCHF7, DRG2, RHPN1, ZNF426, BRF1, IMPA1, CAMTA1, KRABD4, F8, SDR39U1, SAFB, TINF2, VPS50,
DHDH, EIF4B, METTL2B, FBXO32, ADAT2, PRKN, BTG1, ZBTB40, CDKN2C, ZNF501, LAPTM4A, SFT2D3, PNN, POLQ

Experiment (factor, cell type, genome): CEBPB K562 HG19
